Organism: Macaca mulatta
Source: Gene Ontology annotations
Aspect: cellular component
Evidence codes: IBA biological aspect of ancestor; IEA electronic annotation

Genes annotated directly (4):
- DDX42 (DEAD-box helicase 42): part of, IEA
- SF3A1 (splicing factor 3a subunit 1): part of, IBA; IEA
- SNRPC (small nuclear ribonucleoprotein polypeptide C): part of, IEA
- U2AF2 (U2 small nuclear RNA auxiliary factor 2): part of, IBA; IEA

Genes annotated directly: part of, IBA (13):
- LUC7L (LUC7 like)
- LUC7L3 (LUC7 like 3 pre-mRNA splicing factor)
- SNRPG (small nuclear ribonucleoprotein polypeptide G)
- A0A5F8ABQ2
- SNRPB (small nuclear ribonucleoprotein polypeptides B and B1)
- SF3A2 (splicing factor 3a subunit 2)
- SNRPN (small nuclear ribonucleoprotein polypeptide N)
- PRPF40B (pre-mRNA processing factor 40 homolog B)
- A0A5F7ZYR7
- LOC711104
- PRPF39 (pre-mRNA processing factor 39)
- SNRNP70 (small nuclear ribonucleoprotein U1 subunit 70)
- PRPF40A (pre-mRNA processing factor 40 homolog A)

GO term: U2-type prespliceosome
A spliceosomal complex that is formed by association of the 5' splice site with the U1 snRNP, while the branch point sequence is recognized by the U2 snRNP. The prespliceosome includes many proteins in addition to those found in the U1 and U2 snRNPs. Commitment to a given pair of 5' and 3' splice sites occurs at the time of prespliceosome formation.
Identifier: GO:0071004
Synonyms: major prespliceosome
Parent terms: is a U2-type spliceosomal complex; is a prespliceosome
